Gene set: phosphorylated carbohydrate dephosphorylation
Species: Homo sapiens
Database: Harmonizome dataset GO Biological Process Annotations 2015
Description: The process of removing a phosphate group from a phosphorylated carbohydrate, any organic compound based on the general formula Cx(H2O)y with a phosphate group attached to it. (Gene Ontology, GO_0046838)
Link: http://amigo.geneontology.org/amigo/term/GO:0046838
Set type: biological process

Genes (10):
G6PC1, IMPA1, IMPA2, INPP5E, INPP5K, MTMR2, MTMR7, PTEN, PTPMT1, SYNJ1
